# positive regulation of reactive oxygen species biosynthetic process

Organism: Mus musculus
Source: Gene Ontology annotations
Aspect: biological process
Evidence codes: IDA direct assay; IEA electronic annotation; IMP mutant phenotype; ISO sequence orthology; ISS sequence or structural similarity

Any process that activates or increases the frequency, rate or extent of reactive oxygen species biosynthetic process.

Genes annotated directly (12):
- Slc5a3 (solute carrier family 5 (inositol transporters), member 3): acts upstream of or within, IMP (occurs in cardiac muscle cell) PMID:28128227
- Tlr6 (toll-like receptor 6): involved in, IMP (occurs in macrophage; positively regulates leukocyte activation involved in inflammatory response; part of cellular response to low-density lipoprotein particle stimulus) PMID:20037584
- Cyba (cytochrome b-245, alpha polypeptide): involved in, IEA; ISO
- Clcn3 (chloride channel, voltage-sensitive 3): acts upstream of or within, IMP (occurs in granulocyte) PMID:16522634
- Park7 (Parkinson disease (autosomal recessive, early onset) 7): acts upstream of or within, IDA PMID:22555455
- Rab27a (RAB27A, member RAS oncogene family): involved in, IEA; ISO
- Alox12 (arachidonate 12-lipoxygenase): involved in, ISO; IEA
- Lcn2 (lipocalin 2): involved in, ISO; IEA
- Cd36 (CD36 molecule): involved in, IMP (occurs in macrophage; positively regulates leukocyte activation involved in inflammatory response; part of cellular response to low-density lipoprotein particle stimulus) PMID:20037584
- Plcg2 (phospholipase C, gamma 2): acts upstream of, IMP (occurs in macrophage; part of response to yeast) PMID:22041900
- Adgrb1 (adhesion G protein-coupled receptor B1): involved in, ISS; IEA; ISO
- Tlr4 (toll-like receptor 4): involved in, IMP (occurs in macrophage; positively regulates leukocyte activation involved in inflammatory response; part of cellular response to low-density lipoprotein particle stimulus) PMID:20037584

Genes annotated directly: involved in, ISO (8):
Grin1, Hdac4, Il4, Foxo3, Fas, Mfn2, Adcy10, Ogt

Further genes annotated to more specific terms (5):
- Duoxa1 (dual oxidase maturation factor 1)
- Nox4 (NADPH oxidase 4)
- Zfp13 (zinc finger protein 13)
- Sod2 (superoxide dismutase 2, mitochondrial)
- Duoxa2 (dual oxidase maturation factor 2)

Identifier: GO:1903428
Synonyms: positive regulation of reactive oxygen species anabolism; positive regulation of reactive oxygen species biosynthesis; positive regulation of reactive oxygen species formation; positive regulation of reactive oxygen species synthesis; up regulation of reactive oxygen species anabolism; up regulation of reactive oxygen species biosynthesis
Parent terms: is a positive regulation of biosynthetic process; is a regulation of reactive oxygen species biosynthetic process; is a positive regulation of reactive oxygen species metabolic process
Regulates: positively regulates reactive oxygen species biosynthetic process
Child terms with annotated genes: positive regulation of hydrogen peroxide biosynthetic process (6)
